Organism: Homo sapiens
Source: miEAA, NPInter precursor

microRNAs (3):
hsa-mir-98, hsa-mir-6807, hsa-mir-150

microRNA set: LRRC41
